Organism: Sus scrofa
Source: Gene Ontology annotations
Aspect: biological process
Evidence codes: IBA biological aspect of ancestor; IEA electronic annotation

Genes annotated directly (4):
- RBPJ (recombination signal binding protein for immunoglobulin kappa J region): involved in, IEA
- MAML3 (mastermind like transcriptional coactivator 3): involved in, IEA; IBA
- MAML1 (mastermind like transcriptional coactivator 1): involved in, IEA; IBA
- MAML2 (mastermind like transcriptional coactivator 2): involved in, IEA; IBA

GO term: positive regulation of transcription of Notch receptor target
The activation of transcription of specific genes as a result of Notch signaling, mediated by the Notch intracellular domain.
Identifier: GO:0007221
Parent terms: is a positive regulation of transcription by RNA polymerase II; part of Notch signaling pathway
